Organism: Homo sapiens
Source: Harmonizome dataset COSMIC Cell Line Gene CNV Profiles
Set type: cell line
Association: gene-cell line associations by copy number variation of gene across cell lines
Measurement: copy number variation by microarray

High copy number (165):
RDH16, EIF1B, TRANK1, SLC22A14, MYD88, SDR9C7, HSD17B6, DCLK3, VILL, SLC22A13, ACAA1, MIR26A1, STAC, DLEC1, OXSR1, APRG1, PLCD1, EPM2AIP1, XYLB, EXOG, KHDRBS2, SCN5A, SCN11A, TAC3, WDR48,
MYO1A, ACKR5, ZBTB39, GORASP1, TTC21A, ITGA9, EIF1B-AS1, SCN10A, CTDSPL, NEMP1, ACVR2B-AS1, MYRIP, XIRP1, ACVR2B, CSRNP1, SNORA64, LALBA, ZNF641, H1-7, RYBP, LINC00870, LGSN, PTPRB, KCNMB4, PTPRR,
LINC02389, SNORA2A, IRAK3, OR10AD1, MSRB3, LYLDT1, CNOT2, KANSL2, CCNT1, SAXO6, OR8S1, HELB, RPSAP52, SNORA2C, LLPH, TMBIM4, ANP32D, PFKM, TMF1, ARL6IP5, SNORA2B, MIR3136, LMOD3, ASB8, HMGA2,
EOGT, TAFA4, GRIP1, UBA3, SENP1, TMEM106C, PTP4A1, FRMD4B, SNORA70G, LOC100507250, LOC441155, COL2A1, RAB3IP, BEST3, RAP1B, LRRC10, CPSF6, NUP107, MIR3913-2, CCT2, MIR1279, MIR3913-1, YEATS4, LYZ, FRS2,
ATP23, SLC35E3, LOC100506844, LOC100130075, CPM, MDM2, EEF1AKMT3, CTDSP2, MIR26A2, DTX3, METTL1, PIP4K2C, AVIL, CYP27B1, TSFM, MARCHF9, CDK4, TSPAN31, SLC26A10P, ARHGEF25, AGAP2, AGAP2-AS1, B4GALNT1, FAM86DP, CNTN3,
MIR4273, FLJ20518, MIR1324, ZNF717, LRRFIP2, MIR128-2, ADGRB3, PDZRN3, ARPP21, GOLGA4, MLH1, PPP4R2, ROBO1, EBLN2, GBE1, NXPH4, MIR1228, STAT6, NAB2, LRP1, EPHA3, TAFA1, MIR4444-1, ADAMTS9, GXYLT2,
GPR27, MIR1284, SHQ1, EIF4E3, PROK2, CADM2, ROBO2, FOXP1, SLC25A51P1, MITF, PHF3, TMEM117, NELL2, EYS, OS9

Low copy number (2):
- CES1P1 (carboxylesterase 1 pseudogene 1)
- BTNL3 (butyrophilin like 3)

Set: MMAC-SF
